Organism: Candida albicans SC5314
Source: Gene Ontology annotations
Aspect: biological process
Evidence codes: IBA biological aspect of ancestor; IMP mutant phenotype

Genes annotated directly (5):
- CDC10 (septin): acts upstream of or within, IMP PMID:12181342
- CDC11 (septin): acts upstream of or within, IMP PMID:12181342
- CDC12 (septin): acts upstream of or within, IMP PMID:22886998
- GIN4 (protein kinase): acts upstream of or within, IMP PMID:27231094; IMP PMID:22366454
- ICE2: involved in, IBA

GO term: septin ring assembly
The aggregation, arrangement and bonding together of septins and associated proteins to form an organized structure resembling a ring at the cell cortex.
Identifier: GO:0000921
Parent terms: is a septin ring organization; is a protein-containing complex assembly; is a membraneless organelle assembly
